Organism: Homo sapiens
Source: Enrichr library GO Biological Process 2026
Set type: genes annotated to a Gene Ontology biological process
Resource: http://www.geneontology.org/

Genes (36):
- AGER (advanced glycosylation end-product specific receptor)
- AIF1 (allograft inflammatory factor 1)
- ANO6 (anoctamin 6)
- APP (amyloid beta precursor protein)
- C1QBP (complement C1q binding protein)
- CALR (calreticulin)
- CCL1 (C-C motif chemokine ligand 1)
- CCL5 (C-C motif chemokine ligand 5)
- CCR1 (C-C motif chemokine receptor 1)
- CCR2 (C-C motif chemokine receptor 2)
- CCR6 (C-C motif chemokine receptor 6)
- CCR7 (C-C motif chemokine receptor 7)
- CD47 (CD47 molecule)
- CREB3 (cAMP responsive element binding protein 3)
- CSF1 (colony stimulating factor 1)
- CXCL10 (C-X-C motif chemokine ligand 10)
- CXCL12 (C-X-C motif chemokine ligand 12)
- CXCL17 (C-X-C motif chemokine ligand 17)
- DEFB124 (defensin beta 124)
- DEFB131A (defensin beta 131A)
- FPR2 (formyl peptide receptor 2)
- GAS6 (growth arrest specific 6)
- HMGB1 (high mobility group box 1)
- IL12A (interleukin 12A)
- JAM2 (junctional adhesion molecule 2)
- JAM3 (junctional adhesion molecule 3)
- LGALS3 (galectin 3)
- LGALS9 (galectin 9)
- LGMN (legumain)
- MOSPD2 (motile sperm domain containing 2)
- PLA2G7 (phospholipase A2 group VII)
- RTN4 (reticulon 4)
- S100A14 (S100 calcium binding protein A14)
- S100A7 (S100 calcium binding protein A7)
- SERPINE1 (serpin family E member 1)
- TNF (tumor necrosis factor)

Gene list: Positive Regulation of Mononuclear Cell Migration (GO:0071677)
